# T cell:Bone Marrow

Organism: Homo sapiens
Source: Enrichr library CellMarker Augmented 2021
Set type: marker genes of a cell type
Resource: http://biocc.hrbmu.edu.cn/CellMarker/

Genes (98):
- CD2 (CD2 molecule)
- CD247 (CD247 molecule)
- CD28 (CD28 molecule)
- CD3D (CD3 delta subunit of T-cell receptor complex)
- CD3E (CD3 epsilon subunit of T-cell receptor complex)
- CD3G (CD3 gamma subunit of T-cell receptor complex)
- CD40LG (CD40 ligand)
- CD48 (CD48 molecule)
- CD5 (CD5 molecule)
- CD52 (CD52 molecule)
- CD6 (CD6 molecule)
- CD7 (CD7 molecule)
- CD8B (CD8 subunit beta)
- CD96 (CD96 molecule)
- CTLA4 (cytotoxic T-lymphocyte associated protein 4)
- CTSW (cathepsin W)
- CXCR3 (C-X-C motif chemokine receptor 3)
- FASLG (Fas ligand)
- GIMAP5 (GTPase, IMAP family member 5)
- GIMAP7 (GTPase, IMAP family member 7)
- GNLY (granulysin)
- GPR171 (G protein-coupled receptor 171)
- GPR174 (G protein-coupled receptor 174)
- GRAP2 (GRB2 related adaptor protein 2)
- GZMA (granzyme A)
- GZMB (granzyme B)
- GZMH (granzyme H)
- GZMK (granzyme K)
- GZMM (granzyme M)
- ICOS (inducible T cell costimulator)
- IL2RG (interleukin 2 receptor subunit gamma)
- ITGAL (integrin subunit alpha L)
- ITK (IL2 inducible T cell kinase)
- JAML (junction adhesion molecule like)
- KLRB1 (killer cell lectin like receptor B1)
- LCK (LCK proto-oncogene, Src family tyrosine kinase)
- LTB (lymphotoxin beta)
- NKG7 (natural killer cell granule protein 7)
- P2RY10 (P2Y receptor family member 10)
- PRF1 (perforin 1)
- PTPRC (protein tyrosine phosphatase receptor type C)
- PTPRCAP (protein tyrosine phosphatase receptor type C associated protein)
- PYHIN1 (pyrin and HIN domain family member 1)
- SCML4 (Scm polycomb group protein like 4)
- SH2D1A (SH2 domain containing 1A)
- SIRPG (signal regulatory protein gamma)
- SIT1 (signaling threshold regulating transmembrane adaptor 1)
- SLA2 (Src like adaptor 2)
- SLAMF6 (SLAM family member 6)
- THEMIS (thymocyte selection associated)
- TIGIT (T cell immunoreceptor with Ig and ITIM domains)
- TRAC (T cell receptor alpha constant)
- TRAF3IP3 (TRAF3 interacting protein 3)
- TRAT1 (T cell receptor associated transmembrane adaptor 1)
- TRAV12-1 (T cell receptor alpha variable 12-1)
- TRAV12-2 (T cell receptor alpha variable 12-2)
- TRAV12-3 (T cell receptor alpha variable 12-3)
- TRAV13-1 (T cell receptor alpha variable 13-1)
- TRAV13-2 (T cell receptor alpha variable 13-2)
- TRAV14DV4 (T cell receptor alpha variable 14/delta variable 4)
- TRAV17 (T cell receptor alpha variable 17)
- TRAV19 (T cell receptor alpha variable 19)
- TRAV21 (T cell receptor alpha variable 21)
- TRAV26-1 (T cell receptor alpha variable 26-1)
- TRAV29DV5 (T cell receptor alpha variable 29/delta variable 5)
- TRAV4 (T cell receptor alpha variable 4)
- TRAV8-2 (T cell receptor alpha variable 8-2)
- TRAV8-3 (T cell receptor alpha variable 8-3)
- TRAV8-4 (T cell receptor alpha variable 8-4)
- TRAV8-6 (T cell receptor alpha variable 8-6)
- TRAV9-2 (T cell receptor alpha variable 9-2)
- TRBC1 (T cell receptor beta constant 1)
- TRBC2 (T cell receptor beta constant 2)
- TRBV10-3 (T cell receptor beta variable 10-3)
- TRBV18 (T cell receptor beta variable 18)
- TRBV19 (T cell receptor beta variable 19)
- TRBV2 (T cell receptor beta variable 2)
- TRBV20-1 (T cell receptor beta variable 20-1)
- TRBV27 (T cell receptor beta variable 27)
- TRBV29-1 (T cell receptor beta variable 29-1)
- TRBV3-1 (T cell receptor beta variable 3-1)
- TRBV4-1 (T cell receptor beta variable 4-1)
- TRBV5-1 (T cell receptor beta variable 5-1)
- TRBV5-4 (T cell receptor beta variable 5-4)
- TRBV5-6 (T cell receptor beta variable 5-6)
- TRBV6-1 (T cell receptor beta variable 6-1)
- TRBV6-2 (T cell receptor beta variable 6-2)
- TRBV6-5 (T cell receptor beta variable 6-5)
- TRBV7-2 (T cell receptor beta variable 7-2)
- TRBV7-8 (T cell receptor beta variable 7-8)
- TRBV7-9 (T cell receptor beta variable 7-9)
- TRBV9 (T cell receptor beta variable 9)
- TRDV1 (T cell receptor delta variable 1)
- TRGC2 (T cell receptor gamma constant 2)
- TRGV10 (T cell receptor gamma variable 10 (non-functional))
- UBASH3A (ubiquitin associated and SH3 domain containing A)
- ZAP70 (zeta chain of T cell receptor associated protein kinase 70)
- ZNF831 (zinc finger protein 831)
